fucoidan
Homo sapiens, Harmonizome dataset CTD Gene-Chemical Interactions

Link: http://ctdbase.org/detail.go?type=chem&acc=C007789
Set type: chemical
Association: gene-chemical associations by manual literature curation
Measurement: association by literature curation

Genes (21):
IL6, BIRC2, MPO, IL10, BIRC5, GPT, RELA, IFNG, MMP3, JUND, PTGS2, REL, NFKB1, CCND2, RB1, IL1B, MMP2, CCL5, TIMP1, GAST, MYC
